# phototransduction, visible light

Organism: Homo sapiens
Source: Harmonizome dataset GO Biological Process Annotations 2023
Set type: biological process
Association: gene-biological process associations from curated gene annotations
Measurement: association by literature curation

The sequence of reactions within a cell required to convert absorbed photons from visible light into a molecular signal. A visible light stimulus is electromagnetic radiation that can be perceived visually by an organism; for organisms lacking a visual system, this can be defined as light with a wavelength within the range 380 to 780 nm. (Gene Ontology, GO_0007603)

Genes (9):
PDE6B, GNAQ, GNA11, RHO, ABCA4, GNAT1, GRK1, DMBT1, RP1

Link: http://amigo.geneontology.org/amigo/term/GO_0007603
